Regulator: Six1 (sine oculis-related homeobox 1)
Species: Mus musculus
Database: RegNetwork

Targets (10):
Dach1, Eya1, Eya3, Eya4, Neurod1, Neurog1, Smarca4, Smarcc1, Smarcc2, Sox2
